Organism: Homo sapiens
Source: DoRothEA
Confidence scale: A (highest, curated) to E (lowest, predicted from motifs or co-expression)

Confidence A, negative mode of regulation (16):
AKT1, AR, BAX, BNIP3, COL1A1, COL1A2, COL2A1, EGR1, FN1, IL1A, PCK2, PGR, PPARD, THBD, TIMP1, TRIB3

Confidence A, positive mode of regulation (128):
ABCB1, AGER, AGT, AMH, BCL2, BCL2A1, BCL2L1, BCL3, BIRC2, BIRC3, BIRC5, BRCA2, CCL11, CCL2, CCL20, CCL3, CCL4, CCL5, CCND1, CCR5, CD40, CD40LG, CD58, CD69, CD74,
CD83, CD86, CDK4, CDK6, CDKN1A, CFLAR, CFTR, CR2, CRHR1, CSF1, CSF2, CTSB, CXCL1, CXCL10, CXCL2, CXCL3, CXCL5, CXCL8, CXCR4, CYP3A4, DEFB4A, EBI3, EDN1, EGFR, ELF3,
EPAS1, F3, FCGRT, FGF8, GADD45G, GATA3, GSTP1, HDAC1, HIF1A, ICAM1, IER3, IFNA1, IFNB1, IFNG, IL10, IL12A, IL12B, IL17C, IL18, IL1B, IL2, IL23A, IL2RA, IL4, IL6,
IRF1, IRF4, IRF7, KLK3, MAT2A, MCL1, MICA, MMP14, MMP2, MMP3, MMP9, MYC, NCAM1, NFKB1, NFKB2, NFKBIA, NOLC1, NOS2, NOS3, NR4A1, OPTN, PIGR, PLAU, PLAUR, PPARA,
PTGS2, PTHLH, PTPN13, PTX3, RIPK2, S100A6, SAA2, SELE, SERPINE1, SIRT1, SLC25A27, SNAI1, SOCS3, SOD2, TBX21, TNC, TNF, TNFAIP3, TNFRSF10A, TNFRSF10B, TP53, TRAF1, TRAF2, VCAM1, VEGFA,
VEGFD, WT1, XIAP

Transcription factor: RELA (RELA proto-oncogene, NF-kB subunit)
